Relations of Homo sapiens SLC51B in curated interaction databases, through Pathway Commons

SLC51B interacts with ASPH (IntAct/BioGRID) [PMID 32296183]; CYB5R1 (IntAct/BioGRID) [PMID 32296183]; ETNK1 (IntAct/BioGRID) [PMID 32296183]; LAT (IntAct/BioGRID) [PMID 32296183]; ODR4 (BioGRID) [PMID 33961781]; PRR15 (BioGRID) [PMID 33961781]; RMND1 (BioGRID) [PMID 33961781]; TMEM205 (BioGRID) [PMID 33961781]; TMEM38B (BioGRID) [PMID 33961781]; TMTC4 (BioGRID) [PMID 33961781]; UFSP2 (BioGRID) [PMID 33961781].